GO term: embryonic digestive tract morphogenesis
Species: Danio rerio
Database: Gene Ontology annotations
Description: The process in which the anatomical structures of the digestive tract are generated and organized during embryonic development. The digestive tract is the anatomical structure through which food passes and is processed.
Identifier: GO:0048557
Parent terms: is a embryonic organ morphogenesis; part of digestive tract morphogenesis; part of embryonic digestive tract development
Aspect: biological process
Evidence codes: IMP mutant phenotype; ISS sequence or structural similarity

Genes annotated directly (3):
- shha (sonic hedgehog signaling molecule a): acts upstream of or within, IMP PMID:19123126
- smo (smoothened, frizzled class receptor): acts upstream of or within, IMP PMID:19123126
- tcf21 (transcription factor 21): involved in, ISS
